Sp1 (Sp1 transcription factor) (part 2 of 4)
Rattus norvegicus, UniBind robust binding sites

Method: ChIP-seq peaks with a well-placed motif match, within 1000 bases of a transcription start site

Genes with a site, most supported first, continued:
Fis1, Ift22, Cux1, Sh2b2, ENSRNOG00000001426, Orai2, Alkbh4, Lrwd1, Polr2j, Rasa4, Dtx2, Ywhag, Hspb1, Srrm3, Mdh2, Styxl1, Tmem120a, Por, Rhbdd2, Hip1, Pom121, Nsun5, Fzd9, Baz1b, Bcl7b,
Tbl2, Vps37d, Dnajc30, Bud23, Stx1a, Abhd11, Mettl27, Limk1, Eif4h, Rfc2, Clip2, Gtf2ird1, Gtf2i, Rcc1l, ENSRNOG00000001484, Sbds, Tmem248, Kctd7, Tpst1, Asl, Crcp, Gusb, Nupr2, Chchd2l2, ENSRNOG00000053790,
Sumf2, Cct6a, ENSRNOG00000060882, Psph, Nipsnap2, Mrps17, ENSRNOG00000062191, Zfp11, Mmp17, Sfswap, Ran, Stx2, Slc15a4, Aacs, ENSRNOG00000000979, Dhx37, Ubc, Scarb1, Ncor2, ENSRNOG00000001011, Ccdc92, ENSRNOG00000052704, Gtf2h3, Eif2b1, Ddx55,
Tmed2, Rilpl1, Snrnp35, Rilpl2, Sbno1, ENSRNOG00000058740, Cdk2ap1, Mtrfr, Arl6ip4, Ogfod2, Abcb9, Vps37b, Hip1r, Ccdc62, Denr, ENSRNOG00000056008, Hcar2, Rsrc2, Kntc1, Zcchc8, Clip1, Vps33a, Diablo, Mlxip, ENSRNOG00000001339,
Hpd, Rhof, Orai1, ENSRNOG00000056739, Rnf34, Anapc5, P2rx4, Atp2a2, Arpc3, Gpn3, Fam216a, Vps29, Rad9b, Pptc7, Tctn1, Hvcn1, Ppp1cc, Ccdc63, Sh2b3, Acad10, Brap, ENSRNOG00000001344, Mapkapk5, Erp29, Naa25,
Trafd1, Rpl6, LOC120096111, Ptpn11, Oas1a, Oas1b, Ddx54, Rita1, Slc8b1, Plbd2, Sds, Sdsl, Rbm19, ENSRNOG00000054311, Spring1, Rnft2, Fbxw8, Fbxo21, Rfc5, Wsb2, Vsig10, Pebp1, Suds3, Hspb8, Prkab1,
Cit, ENSRNOG00000061520, Bicdl1, Rab35, ENSRNOG00000059703, Gcn1, Rplp0, Pxn, ENSRNOG00000051966, ENSRNOG00000052742, Sirt4, Cox6a1, Srsf9, Dynll1, Coq5, Rnf10, Unc119b, Acads, Sppl3, C12h12orf43, Oasl, ENSRNOG00000037566, Ankrd13a, Git2, Tchp,
Gltp, Trpv4, Fam222a, Mmab, Kctd10, Foxn4, Acacb, Ung, Alkbh2, Usp30, Svop, Coro1c, Iscu, Sart3, Ficd, Lhfpl7, Kiaa1671, Srrd, Tfip11, Tpst2, Mn1, Pitpnb, Hscb, Chek2, Ulk1,
Pus1, Ep400, Noc4l, Ddx51, Pxmp2, Pole, Pgam5, Ankle2, Chfr, Rnf152, Relch, Tnfrsf11a, Zcchc2, Phlpp1, ENSRNOG00000002791, Kdsr, Vps4b, Serpinb8, Tsn, Nifk, Clasp1, LOC120096397, LOC120096423, Tfcp2l1, ENSRNOG00000047257,
ENSRNOG00000052436, Ptpn4, Tmem177, Tmem37, C13h2orf76, Dbi, Insig2, Ccdc93, Ddx18, Actr3, Slc35f5, Tmem163, Acmsd, Ccnt2, R3hdm1, Ubxn4, Mcm6, Dars1, Cxcr4, Cd55, C4bpa, Pfkfb2, Pigr, Mapkapk2, Dyrk3,
Eif2d, Rassf5, Ikbke, Srgap2, Fam72a, Pm20d1, Slc41a1, Rab29, Nucks1, Slc45a3, Elk4, Klhdc8a, Nuak2, Dstyk, Mdm4, Pik3c2b, Ppp1r15b, ENSRNOG00000060611, Zbed6, Sox13, Etnk2, Prelp, LOC148001616, Btg2, Adora1,
Ppfia4, Tmem183a, Cyb5r1, Adipor1, Rabif, Kdm5b, Ppp1r12b, Arl8a, Elf3, Rnpep, Timm17a, Shisa4, Ipo9, Nav1, Csrp1, Phlda3, Tmem9, Kif21b, Inava, Camsap2, Ddx59, Nr5a2, C13h1orf53, Dennd1b, ENSRNOG00000011137,
Aspm, Cfh, Kcnt2, Cdc73, Glrx2, Ro60, Uchl5, Rgs2, Tpr, Ivns1abp, Trmt1l, Swt1, Rnf2, Niban1, Edem3, Tsen15, Rgl1, Arpc5, Smg7, Lamc1, Shcbp1l, Dhx9, Rgs16, Glul, ENSRNOG00000054898,
Ier5, Mr1, Stx6, Xpr1, Acbd6, Lhx4, Qsox1, Cep350, Tor1aip1, ENSRNOG00000024849, Tor1aip2, Soat1, Abl2, Tor3a, Ralgps2, Rasal2, ENSRNOG00000057851, Cryzl2, Sec16b, Cop1, Kiaa0040, Mrps14, Cacybp, Rabgap1l, Rc3h1,
Serpinc1, Zbtb37, Snord74b, LOC120096422, Dars2, Cenpl, Klhl20, ENSRNOG00000002896, Suco, Pigc, Dnm3, Mettl13, Vamp4, ENSRNOG00000052673, Fmo4, Gorab, Kifap3, Scyl3, Mettl18, Firrm, F5, Slc19a2, Ccdc181, Blzf1, Atp1b1,
Dpt, Sft2d2, Tiprl, Gpr161, Dcaf6, Mpc2, Mpzl1, Rcsd1, Creg1, Pou2f1, Tada1, Pogk, ENSRNOG00000051941, Uck2, Tmco1, Aldh9a1, ENSRNOG00000058096, Nuf2, Hsd17b7, Uap1, Uhmk1, Nos1ap, Olfml2b, Dusp12, Cfap126,
Sdhc, Pcp4l1, Nr1i3, Tomm40l, Ndufs2, B4galt3, Ppox, Usp21, Ufc1, Nit1, ENSRNOG00000003983, Arhgap30, Usf1, ENSRNOG00000047123, F11r, LOC120096440, Vangl2, Ncstn, Copa, Pex19, Dcaf8, Pea15, Igsf8, Tagln2, Igsf9,
Dusp23, Crp, Grem2, Fh, Opn3, ENSRNOG00000052785, ENSRNOG00000060190, Sdccag8, Adss2, Desi2, ENSRNOG00000004553, Hnrnpu, Drc8, Kif26b, AC115369.1, Ahctf1, Cdc42bpa, Coq8a, ENSRNOG00000053197, Itpkb, Parp1, Acbd3, Sde2, Pycr2, Tmem63a,
Ephx1, Nvl, Cnih4, Eif3e, Srp9, Degs1, Fbxo28, Tp53bp2, Capn2, ENSRNOG00000061273, Disp1, Brox, Aida, Mia3, Hlx, Mtarc1, ENSRNOG00000051583, C13h1orf115, Rab3gap2, Iars2, Bpnt1, Eprs1, Lyplal1, Dusp10, LOC145788559,
Rrp15, Spata17, Gpatch2, Kctd3, Cenpf, Prox1, Smyd2, Ptpn14, Rps6kc1, Flvcr1, Nsl1, ENSRNOG00000056094, ENSRNOG00000060487, Nenf, Pacc1, Ppp2r5a, Dtl, Ints7, Rpl37l2, Lpgat1, ENSRNOG00000053159, Nek2, Slc30a1, AABR07022168.1, Rcor3,
Utp25, Irf6, C13h1orf74, Hsd11b1, G0s2, ENSRNOG00000007917, Cr1l, Csf2ra, Crlf2, Fgfrl1, Slc26a1, Idua, Dgkq, Tmem175, Gak, Pcgf3, Slc49a3, Atp5me, Tmed5, Mtf2, Dipk1a, ENSRNOG00000041613, Rpl5, ENSRNOG00000034016, Gfi1,
Glmn, Rpap2, ENSRNOG00000047302, Tgfbr3, Zfp644, ENSRNOG00000002122, Pkd2, Nudt9, Hsd17b11, Klhl8, Aff1, Ptpn13, Mapk10, Arhgap24, ENSRNOG00000062024, Wdfy3, Cds1, Nkx6-1, Gpat3, Abraxas1, Coq2, Cops4, Sec31a, Tmem150c, ENSRNOG00000059915,
Enoph1, Hnrnpdl, Hnrnpd, Vamp9, Antxr2, Paqr3, Mrpl1, Cnot6l, Ccni, Sowahb, Shroom3, Stbd1, ENSRNOG00000053840, Scarb2, Nup54, Sdad1, Naaa, Uso1, G3bp2, Cdkl2, Rchy1, Thap6, Parm1, Areg, Mthfd2l,
Cxcl1, Rassf6, Alb, Cox18, Adamts3, Slc4a4, Dck, Mob1b, Grsf1, Mgst3l1, Sult1e1, Ythdc1, Uba6, Cenpc, Igfbp7, Noa1, Polr2b, Paics, Ppat, Cep135, Tmem165, Srd5a3, Kdr, Kit, Pdgfra,
Chic2, Fip1l1, Scfd2, Rasl11b, LOC134478784, ENSRNOG00000061144, Usp46, Sgcb, Dcun1d4, Ociad1, Slain2, Tec, Nipal1, Nfxl1, Atp10d, Commd8, Shisa3, Slc30a9, Tmem33, Pds5a, Ube2k, ENSRNOG00000002553, Ugdh, Lias, Rpl9,
Klb, Wdr19, Klf3, Pgm2, Rell1, Arap2, Hmgb3, Stim2, Tbc1d19, Rbpj, Smim20, Sel1l3, Slc34a2, Anapc4, Zcchc4, Pi4k2b, Sepsecs, Ccdc149, Dhx15, ENSRNOG00000049999, Guf1, Adgra3, Pacrgl, Slit2, Ncapg,
Med28, Lap3, Qdpr, Fbxl5, Cpeb2, Rab5a, Bod1l1, Rab28, ENSRNOG00000010598, Wdr1, Slc2a9, Tmem128, Lyar, Zbtb49, Stx18, ENSRNOG00000006876, Evc, Crmp1, Wfs1, Man2b2, ENSRNOG00000061779, ENSRNOG00000055319, Bloc1s4, Tbc1d14, Cfap184,
Tada2b, Grpel1, Ablim2, Sh3tc1, Acox3, Trmt44, Lrpap1, Hgfac, Htt, Grk4, Nop14, Slc75a1, Add1, ENSRNOG00000052531, Rnvu1-21, Sh3bp2, Tnip2, Fam193a, Rnf4, Zfyve28, Cfap99, Mxd4, ENSRNOG00000015255, Nelfa, Letm1,
Fgfr3, Tmem129, Slbp, Fam53a, Uvssa, Maea, Ctbp1, Ywhah, Depdc5, LOC100361879, Prr14l, Pisd, Sfi1, Eif4enif1, Drg1, Patz1, Limk2, Rnf185, Selenom, Smtn, Tug1, Osbp2, C14h5orf52, Dusp18, Slc35e4,
Tcn2, Sec14l3, Sec14l2, Rnf215, Ccdc157, Sf3a1, Tbc1d10a, Castor1, LOC120096858, Mtmr3, Uqcr10, Nf2, Nipsnap1, Ap1b1, Rasl10a, Gas2l1, Ewsr1, Rhbdd3, Xbp1, Ccdc117, Mrps24, Urgcp, Dbnl, Polm, Pold2,
Gck, Ykt6, Nudcd3, Ddx56, Tmed4, Ogdh, Ppia, H2az2, ENSRNOG00000056150, Myo1g, LOC134478783, Ccm2, Tbrg4, Igfbp1, Hus1, C14h7orf57, Upp1, Zpbp, Fignl1, Sec61g, Egfr, ENSRNOG00000061271, Plek, Cnrip1, Ppp3r1,
Pno1, Dnaaf10, C1d, Spred2, Actr2, Rab1a, Cep68, Slc1a4, ENSRNOG00000061602, Peli1, Ugp2, Mdh1, Wdpcp, B3gnt2, Commd1, Cct4, Fam161a, Xpo1, Ahsa2, ENSRNOG00000053274, Pus10, Pex13, Papolg, Bcl11a, Fancl,
Vrk2, ENSRNOG00000059583, Pnpt1, Ppp4r3b, Cfap36, Prorsd1, Rps27a, Clhc1, Rtn4, Eml6, Acyp2, Psme4, Erlec1, ENSRNOG00000001531, Asb3, Dlg5, ENSRNOG00000061888, Zfp503, Comtd1, Vdac2, Adk, Ap3m1, Vcl, Camk2g, Zswim8,
Chchd1, Pofut4, Sec24c, Usp54, Anxa7, Cfap70, Mrps16, Dnajc9, Fam149b1, Kcnk5, ENSRNOG00000006341, Rtraf, Ube2e1, Rpl15, Nr1d2, ENSRNOG00000057894, Rarb, Top2b, Ngly1, Oxsm, Slc4a7, ENSRNOG00000053511, Psmd6, Atxn7, Thoc7,
Cep15, ENSRNOG00000060406, Cadps, Kctd6, Pdhb, Pxk, Abhd6, Flnb, Gpr137c, Ero1a, Psmc6, Styx, Gnpnat1, Fermt2, Ddhd1, ENSRNOG00000049130, Cdkn3, Cnih1, Cgrrf1, Samd4a, Gch1, ENSRNOG00000054173, Wdhd1, ENSRNOG00000011377, Mapk1ip1l,
Dlgap5, Fbxo34, Peli2, Tmem260, Exoc5, Ap5m1, Naa30, Ttc5, Parp2, Rpph1, Tep1, Osgep, Apex1, Pip4p1, Pnp, Rnase10, Rnase4, Mettl17, Ndrg2, Arhgef40, Hnrnpc, Supt16h, Chd8, Rab2b, Tox4,
Mettl3, Dad1, Abhd4, Oxa1l, Mrpl52, Mmp14, Lrp10, Rem2, Prmt5, Haus4, Ajuba, C15h14orf93, Acin1, C15h14orf119, Slc7a8, Ppp1r3e, Bcl2l2, Pabpn1, Slc22a17, Ngdn, Zfhx2, Thtpa, Jph4, Dhrs4, Carmil3,
Pck2, Dcaf11, Psme1, Emc9, Psme2, Rnf31, Ipo4, Tm9sf1, Nedd8, Gmpr2, Tinf2, Rabggta, Dhrs1, Nop9, Cideb, Ltb4r2, Ripk3, Nfatc4, Nynrin, Cbln3, Khnyn, Sdr39u1, ENSRNOG00000061157, ENSRNOG00000051196, ENSRNOG00000051238,
Pspc1, Gjb2, Cryl1, Ift88, ENSRNOG00000051120, Eef1akmt1, Xpo4, ENSRNOG00000053491, ENSRNOG00000010732, ENSRNOG00000046822, ENSRNOG00000010855, Ska3, Zdhhc20, Micu2, Fgf9, ENSRNOG00000061921, Cdadc1, Nup58, Spata13, ENSRNOG00000054168, Ebpl, Kpna3, Spryd7, Trim13, Pbk,
Esco2, Ccdc25, Clu, Gulo, Ephx2, Trim35, ENSRNOG00000046753, Dpysl2, ENSRNOG00000038619, Bnip3l, Ppp2r2a, Kctd9, Cdca2, Dock5, Rnaseh2b, Gucy1b2, Ints6, Wdfy2, Ctsb, Fdft1, Neil2, Gata4, Mtmr9, Xkr6, Pinx1,
Sox7, Msra, Kif13b, Ints9, Fzd3, Elp3, Slc25a37, Entpd4, Chmp7, Tnfrsf10b, Rhobtb2, Bin3, Ccar2, C15h8orf58, Pdlim2, Ppp3cc, Slc39a14, Polr3d, Mir320a, Bmp1, Reep4, Nudt18, Fhip2b, Xpo7, Lpar6,
Itm2b, Med4, ENSRNOG00000060737, Nudt15, Sucla2, Esd, Lrch1, Rubcnl, Lrrc63, Cpb2, Zc3h13, Cog3, Slc25a30, ENSRNOG00000054138, Tpt1, Gtf2f2, Nufip1, Gpalpp1, ENSRNOG00000001030, Ccdc122, Dnajc15, Akap11, Dgkh, Vwa8, Rgcc,
LOC120097256, Mtrf1, ENSRNOG00000047604, Kbtbd6, Wbp4, Sugt1, ENSRNOG00000029808, Diaph3, Bora, ENSRNOG00000024813, Dis3, Klf5, Tbc1d4, Commd6, Uchl3, Lmo7, ENSRNOG00000024294, ENSRNOG00000045638, Mycbp2, ENSRNOG00000053968, AABR07019088.1, ENSRNOG00000061423, ENSRNOG00000050367, Obi1, Rbm26,
Ndfip2, Cln5, Fbxl3, Tgds, Gpr180, Abcc4, Cldn10, Dnajc3, Mbnl2, Rap2a, Ipo5, Dock9, Ubac2, Clybl, Pcca, Tmtc4, Rps24, Ppif, Zcchc24, Slmap, Dennd6a, Arf4, Il17rd, Arhgef3, Tasor,
Dux4, Tmem254, Anxa11, Selenok, Actr8, Il17rb, Chdh, Dcp1a, Tkt, Rft1, Stimate, Itih4, Itih3, Nek4, Spcs1, Glt8d1, Pbrm1, Gnl3, Nisch, Phf7, Bap1, Dnah1, Capn7, Sh3bp5, Eaf1,
ENSRNOG00000057372, Hacl1, Btd, Dph3, Oxnad1, Ncoa4, Timm23, Parg, Ercc6, Arhgap22, Mapk8, Glud1, Shld2, Ccser2, Ghitm, Prxl2a, Tspan14, Mat1a, Mbl1, Sin3b, Tmem38a, Smim7, Med26, Slc35e1, Cherp,
Calr3, C16h19orf44, Eps15l1, ENSRNOG00000014205, Ap1m1, ENSRNOG00000039528, Rab8a, Tpm4, Zfp709, Myo9b, Haus8, Use1, Ocel1, Nr2f6, Babam1, Ushbp1, Ankle1, Mrpl34, Gtpbp3, Bst2, Mvb12a, Colgalt1, Jak3, Rpl18a, Ccdc124,
Arrdc2, Mast3, Pik3r2, Ifi30, Mpv17l2, Rab3a, Jund, Lsm4, Pgpep1, Gdf15, Isyna1, Ell, ENSRNOG00000058038, Fkbp8, Kxd1, ENSRNOG00000019974, Klhl26, Crtc1, Comp, Upf1, ENSRNOG00000020142, ENSRNOG00000062030, Cope, Ddx49, Homer3,
Sugp2, Armc6, Slc25a42, Mef2b, Borcs8, Rfxank, Nr2c2ap, Tm6sf2, Mau2, Sugp1, Gatad2a, Cilp2, Pbx4, Lpar2, Gmip, Atp13a1, Lzts1, Atp6v1b2, Ints10, Sh2d4a, LOC120097601, ENSRNOG00000014055, Nat1, Naf1, Tma16,
Klhl2, Msmo1, Sh3rf1, Nek1, Clcn3, Hpf1, Aadat, Galnt7, Hmgb2, Sap30, Fbxo8, Cep44, Spcs3, Neil3, Aga, Wwc2, Cdkn2aip, Ing2, Trappc11, Rwdd4, Stox2, Casp3, Primpol, Cenpu, Acsl1,
Slc25a4, Cfap97, Snx25, Ankrd37, Ufsp2, Cfap96, Sorbs2, Klkb1, F11, Frg1, Asah1, Pcm1, Mtus1, Slc7a2, Vps37a, Cnot7, Zdhhc2, Micu3, Tusc3, C16h8orf48, Dlc1, Lonrf1, Prag1, Cldn23, Mfhas1,
Eri1, Ppp1r3b, Tnks, Dusp4, Saraf, Leprotl1, Dctn6, Rbpms, Gtf2e2, Purg, Wrn, Pofut3, Mak16, Tti2, Rnf122, Eif4ebp1, Rab11fip1, Brf2, Plpbp, Erlin2, Zfp703, Thap1, Fnta, Pomk, Ash2l,
Lsm1, Bag4, Ddhd2, ENSRNOG00000015568, Nsd3, Letm2, Fgfr1, Tm2d2, Adam9, Golga7, Gins4, Gpat4, Kat6a, ENSRNOG00000054572, Ikbkb, Polb, Vdac3, Slc20a2, Smim19, Thsd1, Vps36, Ckap2, Alg11, Atp7b, Xkr5,
Agpat5, Mcph1, Kbtbd11, ENSRNOG00000061179, Erich1, Tdrp, Coprs, Tfdp1, ENSRNOG00000056910, Gas6, Rasa3, Cdc16, Upf3a, ENSRNOG00000061995, Lamp1, Cul4a, Pcid2, Proz, F10, Tubgcp3, ENSRNOG00000051474, Arhgef7, ENSRNOG00000013618, ENSRNOG00000061488, Cars2,
Naxd, Rab20, Irs2, Lig4, Arglu1, Mir7654, ENSRNOG00000014648, Shcbp1, Fbp2, Fbp1, Aopep, Fancc, Ptch1, Slc35d2, Zfp367, Habp4, Cdc14b, LOC120097964, Prxl2c, Ctsl, Cdk20, Slc71a2, Dapk1, ENSRNOG00000050485, Tut7,
Isca1, Naa35, Hnrnpk, Qng1, Kif27, Gkap1, Ubqln1, Idnk, Hnrnpa0, Tgfbi, Lect2, Fbxl21, Slc25a48, Macroh2a1, Txndc15, ENSRNOG00000054147, Ddx46, Camlg, B4galt7, Tmed9, Fam193b, Ddx41, Pdlim7, Dbn1, Prr7,
Grk6, F12, Rab24, Prelid1, Nsd1, ENSRNOG00000033993, Fgfr4, Zfp346, Uimc1, Tspan17, ENSRNOG00000056763, Rnf44, Faf2, Cltb, Nop16, Higd2a, Arl10, Kiaa1191, Simc1, Thoc3, Sptlc1, Ror2, Nfil3, Auh, Gadd45g,
Secisbp2, ENSRNOG00000014130, Fbxw17, Ippk, Bicd2, Susd3, Card19, Ninj1, Wnk2, Fam120a, Phf2, ENSRNOG00000026564, Id4, Rnf144b, Dek, Tpmt, Kdm1b, Nhlrc1, Kif13a, Nup153, Fam8a1, Gmpr, Mylip, Dtnbp1, Jarid2,
ENSRNOG00000043288, Mir3566, Elovl2, Mak, Tmem14c, Pak1ip1, Gcnt2, ENSRNOG00000054925, Adtrp, Tmem170b, Nedd9, Tbc1d7, LOC102547830, Gfod1, Sirt5, Nol7, Ranbp9, Mcur1, Rnf182, Slc35b3, ENSRNOG00000016390, Bloc1s5, Txndc5, Bmp6, Snrnp48,
Dsp, Riok1, Cage1, Ssr1, Fars2, Lyrm4, Ppp1r3g, Rpp40, Eci3, Prpf4b, ENSRNOG00000061171, Pxdc1, Slc22a23, Psmg4, Tubb2a, Bphl, Ripk1, Nqo2, Serpinb6a, Serpinb9, Wrnip1, ENSRNOG00000039120, Gmds, ENSRNOG00000017800, ENSRNOG00000021752,
Irf4, Dusp22, Uqcrfs1, Agtr1a, Mboat1, E2f3, Cdkal1, ENSRNOG00000058289, Mrs2, Gpld1, Aldh5a1, Tdp2, Acot13, Gmnn, Carmil1, Slc17a2, H1f1, ENSRNOG00000046144, ENSRNOG00000048215, AC130391.1, Hist1h2af, ENSRNOG00000050478, ENSRNOG00000055946, ENSRNOG00000049649, ENSRNOG00000052593,
ENSRNOG00000054978, ENSRNOG00000046636, ENSRNOG00000021198, ENSRNOG00000056989, H1f4, ENSRNOG00000051891, ENSRNOG00000057799, ENSRNOG00000061185, ENSRNOG00000049198, ENSRNOG00000045644, ENSRNOG00000047776, ENSRNOG00000046434, ENSRNOG00000050933, Btn2a2, Abt1, Zfp322a, H2ac12, ENSRNOG00000052845, ENSRNOG00000055106, ENSRNOG00000055512, ENSRNOG00000051758, ENSRNOG00000055437, ENSRNOG00000059382, ENSRNOG00000058444, ENSRNOG00000051861,
ENSRNOG00000053845, ENSRNOG00000060492, ENSRNOG00000054296, ENSRNOG00000058437, ENSRNOG00000061698, H1f5, ENSRNOG00000054924, ENSRNOG00000059748, ENSRNOG00000057690, ENSRNOG00000054292, ENSRNOG00000060769, ENSRNOG00000052594, ENSRNOG00000054966, Zkscan8, Zkscan4, Zscan26, Zkscan3, Zscan12, Trim27, Stard3nl, Vps41, Yae1, Cdk13, Mplkip, C17h7orf25,
Mrpl32, Psma2, Ggps1, Tbce, B3galnt2, Kif5b, ENSRNOG00000056249, Arhgap12, Zfp438, Svil, Jcad, Map3k8, Bambi, Cul2, ENSRNOG00000041870, Epc1, Idi1, Wdr37, Rab18, Wac, Ccny, Gtpbp4, Mtr, Actn2, Lgals8,
Klf6, Pitrm1, Akr1e2, Akr1c12, Akr1c14, Net1, Asb13, Gdi2, Fbh1, Ankrd16, Il15ra, Rbm17, Pfkfb3, Itih2, Atp5f1c, Kin, Gata3, Celf2, Usp6nl, Echdc3, Upf2, ENSRNOG00000062038, Dhtkd1, ENSRNOG00000062048, Sec61a2,
Nudt5, Cdc123, Camk1d, Optn, Mcm10, Phyh, Sephs1, Prpf18, Fam107b, Hspa14, Cdnf, Suv39h2, Dclre1c, Meig1, ENSRNOG00000038025, Nmt2, Mindy3, Pter, Rsu1, Trdmt1, Vim, Stam, Nsun6, ENSRNOG00000018714, Dnajc1,
Commd3, ENSRNOG00000056540, Msrb2, C17h10orf67, Otud1, Prtfdc1, ENSRNOG00000059656, Enkur, Thnsl1, Acbd5, ENSRNOG00000046845, Abi1, Pdss1, Nid1, Gpr137b, Ero1b, Edaradd, Mtmr1, F8, Fundc2, Thoc1, Usp14, Rock1, Snrpd1, Abhd3,
Mib1, ENSRNOG00000059717, Rbbp8, Cables1, ENSRNOG00000041730, Slc35d4, Riok3, Rmc1, Npc1, Ttc39c, Cabyr, Osbpl1a, Impact, Zfp521, Ss18, Taf4b, Kctd1, Cdh2, Dsc2, ENSRNOG00000060341, ENSRNOG00000047261, Rnf138, Ttr, ENSRNOG00000052389, Dsg2,
Zfp397, Zfp35, Zfp24, Ino80c, Rmp24, Rprd1a, Elp2, Slc39a6, Mocos, Fhod3, Tpgs2, Pik3c3, Sap130, Slc25a46, Polr2d, Wdr33, Sft2d3, Lims2, Iws1, Map3k2, Ercc3, Bin1, Gypc, Wdr36, Stard4,
LOC120098360, Srp19, Reep5, Pkd2l2, Fam13b, Nme5, Brd8, Kif20a, Cdc23, Gfra3, Cdc25c, Fam53c, Kdm3b, Reep2, Egr1, Etf1, Hspa9, Sil1, ENSRNOG00000059920, Matr3, Slc23a1, Prob1, Spata24, Dnajc18, Sting1,
ENSRNOG00000019062, Hbegf, Eif4ebp3, Sra1, Apbb3, ENSRNOG00000060829, Tmco6, Ik, Ndufa2, Hars2, Hars1, ENSRNOG00000016016, Vault, Slc25a2, ENSRNOG00000019799, Diaph1, Rell2, Hdac3, Fchsd1, Dele1, Pcdh12, Rnf14, Ndfip1, Arhgap26, Spry4,
ENSRNOG00000048800, Yipf5, ENSRNOG00000054049, Lars1, Rbm27, Tcerg1, Trim36, ENSRNOG00000061023, Pggt1b, Ccdc112, Fem1c, Tmed7, Eif1a, Cdo1, Commd10, Dtwd2, Dmxl1, Hsd17b4, ENSRNOG00000058709, Srfbp1, Snx2, Snx24, Cep120, Zfp608, Gramd2b,
Aldh7a1, Phax, Lmnb1, Marchf3, ENSRNOG00000055327, Prrc1, Slc12a2, Ifgga2l2, Dctn4, Rbm22, Synpo, Ndst1, Tcof1, Slc26a2, Mir3557, Ppargc1b, Arhgef37, ENSRNOG00000017106, ENSRNOG00000035474, Pcyox1l, ENSRNOG00000042682, Afap1l1, Ablim3, Adrb2, ENSRNOG00000054796,
Napg, Txnl1, Wdr7, ENSRNOG00000053900, Fech, Nars1, Malt1, Zfp532, ENSRNOG00000045162, Sec11c, Lman1, Mppe1, Impa2, Tubb6, Afg3l2, Prelid3a, Spire1, Psmg2, Cep76, Ptpn2, ENSRNOG00000055190, Rnmt, ENSRNOG00000016740, Tcf4, Poli,
Mbd2, Ccdc68, Stard6, C18h18orf54, Mex3c, Smad4, Elac1, Me2, Ska1, Cxxc1, Mbd1, Myo5b, Acaa2, Scarna18, Scarna17, Lipg, Rpl17, Snord58b, C18h18orf32, Dym, Smad7, Zbtb7c, Smad2, ENSRNOG00000043171, ENSRNOG00000048467,
Atp5f1a, Pstpip2, Epg5, Rbfa, ENSRNOG00000052004, Naa12, Hsbp1l1, Slc66a2, Ctdp1, Nfatc1, Atp9b, Mbp, Zfp236, Zfp516, Ptgr3, Cndp2, Cyb5a, Timm21, Tmx3, Ces2a, Ces2e, Ciao2b, Pdp2, Nae1, Dync1li2,
Cmtm4, Cmtm3, Cklf, Got2, Slc38a7, Cnot1, Setd6, Gins3, Csnk2a2, Cfap20, Mmp15, Usb1, ENSRNOG00000013460, Katnb1, Ccdc102a, Dok4, Polr2c, Coq9, Ciapin1, Pllp, Arl2bp, Psme3ip1, Rspry1, Herpud1, Nup93,
Mt2, Bbs2, Ogfod1, Nudt21, Amfr, Large1, Hmgxb4, Tom1, Hmox1, Mcm5, Rasd2, Ces1d, Ces1dl1, Lpcat2, Irx5, Fto, Rpgrip1l, Aktip, Rbl2, Nkd1, Brd7, Tent4b, Heatr3, ENSRNOG00000046982, Cnep1r1,
Cbln1, N4bp1, Siah1, Lonp2, Itfg1, Phkb, Dnaja2, Gpt2, Hdip1, Zfp330, Tbc1d9, Elmod2, Ndufb7, Tecr, Dnajb1, Gipc1, Pkn1, Ddx39a, Adgre5, Adgrl1, Asf1b, Prkaca, ENSRNOG00000052637, ENSRNOG00000057477, Misp3,
Mir1199, Rfx1, ENSRNOG00000024754, Dcaf15, Cc2d1a, Brme1, ENSRNOG00000035501, ENSRNOG00000035597, ENSRNOG00000035644, Zswim4, C19h19orf53, Mri1, Yju2b, Trmt1, Nfix, Gadd45gip1, Rad23a, Calr, Farsa, ENSRNOG00000003279, Gcdh, Dnase2, Rnaseh2a, Prdx2, Hook2,
Trir, Tnpo2, Fbxw9, Dhps, Wdr83, Wdr83os, Man2b1, Vps35, Orc6, Usp38, ENSRNOG00000042410, Gab1, Smarca5, Anapc10, Abce1, Otud4, Smad1, ENSRNOG00000049370, Slc10a7, Ednra, Tmem184c, Prmt9, Arhgap10, Ces2h, Cbfb,
Phaf1, B3gnt9, Tradd, Fbxl8, Hsf4, Nol3, Matcap1, E2f4, Elmo3, Tmem208, Lrrc29, Fhod1, Kctd19, Lrrc36, Tppp3, Zdhhc1, Hsd11b2, Atp6v0d1, Ripor1, Ctcf, Pard6a, Acd, C19h16orf86, Enkd1, Gfod2,
Ranbp10, Tsnaxip1, Cenpt, Thap11, Nutf2, Edc4, Pskh1, Lcat, Slc12a4, Ddx28, Dus2, Nfatc3, Pla2g15, Prmt7, Slc7a6os, Smpd3, ENSRNOG00000055745, Nob1, Nqo1, Zfp90, Cdh3, Cdh1, Tango6, Utp4, Derpc,
Sntb2, Vps4a, Pdf, Cog8, Nip7, Terf2, ENSRNOG00000060258, Cyb5b, Psmd7, LOC120098629, Mtss2, Vac14, Cmtr2, Tat, Marveld3, Phlpp2, ENSRNOG00000053935, Zfp821, Ist1, Dhodh, Dhx38, Glg1, Exosc6, Aars1, Ddx19a,
Fcsk, Snord111b, Fa2h, Wdr59, Ldhd, Bcar1, Cfdp1, Tmem170a, LOC120098668, Tmem231, Gabarapl2, Adat1, Terf2ip, Kars1, Mon1b, Nudt7, Wwox, Maf, Dynlrb2, Cenpn, C19h16orf46, Gcsh, Gan, Cmip, Sdr42e1,
Mphosph6, Hsbp1, Mlycd, ENSRNOG00000056389, Osgin1, Mbtps1, Dnaaf1, Taf1c, Cotl1, Klhl36, Usp10, Crispld2, Zdhhc7, ENSRNOG00000051160, Fbxo31, Map1lc3b, Zcchc14, ENSRNOG00000056656, Gse1, Gins2, Clmb, Emc8, Cox4i1, Irf8, ENSRNOG00000046599,
Slc7a5, Banp, Zc3h18, Mvd, Snai3, Rnf166, Ctu2, Piezo1, Cdt1, Aprt, Galns, LOC100909916, Cbfa2t3, Acsf3, Cdh15, Spg7, Rpl13, Snord68, Chmp1a, Spata33, Cdk10, Spata2L, Zfp276, Vps9d1, Tcf25,
ENSRNOG00000062052, Afg3l1, Drc4, ENSRNOG00000053560, Rab4a, Ccsap, Nup133, Abcb10, Pgbd5, Cog2, Agt, C19h1orf198, Fam89a, Trim67, Fsaf1, Gnpat, Exoc8, Sprtn, ENSRNOG00000019773, Tsnax, Disc1, Sipa1l2, AABR07044111.1, Map10, Ntpcr,
Map3k21, ENSRNOG00000052701, Tarbp1, ENSRNOG00000061610, ENSRNOG00000060506, Tomm20, Snora14b, Rbm34, Pard3, Nrp1, Itgb1, Erap1, Cast, Ell2, Glrx, Rhobtb3, Arsk, Slf1, Kiaa0825, Arb2a, Lysmd3, Mblac2, Polr3g, Ccnh, Rasa1,
Cox7c, Xrcc4, Rps23, Atg10, Acot12, Dhfr, ENSRNOG00000013673, Fam151b, Zfyve16, Serinc5, Mtx3, Cmya5, Tent2, Homer1, Jmy, Bhmt, AABR07007675.2, Dmgdh, Bhmt2, Scamp1, Ap3b1, Tbca, Wdr41, Zbed3, Aggf1,
F2rl1, Iqgap2, Poc5, Arhgef26, Cert1, Polk, Hmgcr, Nsa2, Gfm2, Hexb, Enc1, Utp15, Ankra2, Btf3, Tmem171, Fcho2, Tnpo1, Mrps27, Ptcd2, Map1b, Mccc2, Bdp1, Serf1, Smn1, Gtf2h2,
Marveld2, ENSRNOG00000052167, Rad17, Taf9, ENSRNOG00000051258, Cdk7, Kgd4, Cenph, Ccnb1, Slc30a5, Pik3r1, Mast4, Srek1, Nln, Sgtb, Trappc13, Trim23, Ppwd1, Cenpk, Cwc27, Dimt1, Kif2a, ENSRNOG00000053649, Smim15, Ercc8,
Ndufaf2, Depdc1b, Pde4d, ENSRNOG00000041930, Rab3c, Plk2, Mier3, Ankrd55, Slc38a9, Plpp1, Mtrex, Dhx29, Ccno, Mir449c, Snx18, ENSRNOG00000011105, Ndufs4, Fst, Mocs2, Itga2, Pelo, Itga1, Isl1, ENSRNOG00000054421, Emb,
Mrps30, Nnt, Paip1, C2h5orf34, ENSRNOG00000027263, Nim1k, Zbtb35, Selenop, Ghr, Fbxo4, Rimoc1, Oxct1, Prkaa1, Lifr, Gdnf, Wdr70, ENSRNOG00000058320, Slc1a3, Nadk2, Lmbrd2, Skp2, Prlr, Agxt2, Dnajc21, Brix1,
Rad1, Rai14, Amacr, Adamts12, ENSRNOG00000061419, Tars1, Sub1, Zfr, Mtmr12, Golph3, Drosha, C2h5orf22, ENSRNOG00000046313, Myo10, Zfp622, Ankh, Otulin, Otulinl, Dap, Ankrd33b, Ropn1l, Marchf6, Cmbl, Cct5, Atpsckmt,
Sema5a, Zfp455, Ca2, Rbisl2, E2f5, Lrrcc1, Snx16, Chmp4c, Zfand1, Impa1, Fabp5, Zfp704, Zbtb10, ENSRNOG00000055011, Mrps28, ENSRNOG00000011593, Zc2hc1a, Pkia, Pex2, ENSRNOG00000046362, Hnf4g, Ythdf3, Armc1, Pde7a, Hps3,
Hltf, Gyg1, LOC120101351, Ect2, ENSRNOG00000013269, Pld1, Tnik, Slc2a2, Eif5a2, Rpl22l1, Skil, Prkci, Phc3, Gpr160, ENSRNOG00000051777, ENSRNOG00000010119, ENSRNOG00000053688, Actl6a, Ttc14, Dnajc19, Fxr1, Sox2, Mccc1, ENSRNOG00000054039, Acad9,
Arsl, Anxa5, Exosc9, Ccna2, Bbs7, Bltp1, Nudt6, Afg2a, Spry1, Ankrd50, Intu, Hspa4l, Plk4, Mfsd8, Abhd18, Larp1bl, Pgrmc2, Sclt1, C2h4orf33, Pcdh10, ENSRNOG00000052002, Pcdh18, Slc7a11, Noct, Mgarp
